# perturbation

Organism: Homo sapiens
Source: Harmonizome dataset GeneRIF Biological Term Annotations
Set type: biological term
Association: gene-biological term associations from literature-supported statements describing functions of genes
Measurement: association by literature curation

Genes (128):
AKT1 ALS2 APLNR APOA1 ARF1 ATF2 ATF6 ATP1A1 ATP4A BCL2 BDKRB2 BEST1 BEST2 BID BRCA1 BTK CACNA1C CASP3 CASP8 CAV1 CCNB1 CD28 CDH1 CERS6 CERT1
COL4A3 CRYAA CXCL12 CYSLTR2 DAG1 DEFB103B DSG1 EGFR ELAC2 ERBB2 ERG FASN FLNC FOXO3 FXYD3 GGA3 GJB2 HBA1 HBA2 HBB HNF1A HNRNPA1 HSP90AA1 HSPA4 HSPD1
IAPP IDH2 IFI27 IFNGR2 IGF1 IL1B IL7R ILF3 ITGAV ITGB1 ITGB3 JAK2 JUN KCNH2 KDR MAPK1 MAPT MARK2 MCL1 MDM2 MEGF8 MGMT MIR21 MIR32 MMP10
MMP2 MOGS MOV10 MTHFR MUS81 MYBPC3 PACS1 PDYN PEA15 PIK3CA PLA2G2A PLA2G2F PNCK PTEN PTGER2 PTK2 RAP1A RHO RNF11 RPL11 RPL29 RPL30 RPL5 RXRA S100A11
SMARCA4 SNCA SP1 SRC ST3GAL3 STAT3 STAT5A STAT5B SULF2 TADA3 TARDBP TFPI TGFB1 TGFBI TLR2 TLR4 TLR7 TNF TNFSF10 TP53 TRIB1 UGDH VAPA VEGFA VIM
WASL WRN ZFYVE9
